# lipid transfer activity

Organism: Bos taurus
Source: Gene Ontology annotations
Aspect: molecular function
Evidence codes: IBA biological aspect of ancestor; IEA electronic annotation; ISS sequence or structural similarity

Removes a lipid from a membrane or a monolayer lipid particle, transports it through the aqueous phase while protected in a hydrophobic pocket, and brings it to an acceptor membrane or lipid particle. This results in intermembrane transfer of lipids.

Genes annotated directly (4):
- CIDEB (cell death inducing DFFA like effector b): enables, ISS; IBA
- GLTP (glycolipid transfer protein): enables, IEA; ISS (has input glycolipid) PMID:15287756
- TTPA (alpha tocopherol transfer protein): enables, IBA
- CIDEC (cell death inducing DFFA like effector c): enables, ISS; IBA

Genes annotated directly: enables, IEA (12):
ATG2A, BLTP3B, CIDEA, CPTP, FABP1, GLTPD2, OSBPL10, OSBPL3, OSBPL6, OSBPL7, PDZD8, PLEKHA8

Further genes annotated to more specific terms (42):
A0AAA9SJ06, ABCA1, ABCA3, ABCA7, ABCG1, ABCG5, APOA1, APOA2, APOA4, APOB, APOE, ARV1, CERT1, ESYT1, GRAMD1C, LOC132345653, MTTP, NPC1, NPC2, OSBP, OSBPL2, OSBPL5, PHETA2, PITPNA, PITPNB,
PITPNC1, PITPNM1, PITPNM2, PITPNM3, PLEKHJ1, PRELID1, PRELID2, PRELID3A, PRELID3B, SCP2, STAR, STARD3NL, STARD5, STARD7, TCAP, TMEM63B, VAT1

Identifier: GO:0120013
Synonyms: intermembrane lipid transfer activity
Parent terms: is a transporter activity; is a lipid carrier activity
Child terms with annotated genes: phosphatidylinositol transfer activity (7); glycolipid transfer activity (2); phospholipid transfer activity (23); sterol transfer activity (22); sphingolipid transfer activity (10); triglyceride transfer activity (1); lipid exchange activity (3)
